meiotic spindle pole
Aspergillus nidulans FGSC A4, Gene Ontology annotations

Either of the ends of a meiotic spindle, a spindle that forms as part of meiosis, where spindle microtubules are organized; usually contains a microtubule organizing center and accessory molecules, spindle microtubules and astral microtubules.

Identifier: GO:0090619
Parent terms: is a spindle pole; part of meiotic spindle
Aspect: cellular component
Evidence codes: IEA electronic annotation

Genes annotated directly (1):
- klpA: is active in, IEA
